# negative regulation of cell-cell adhesion mediated by cadherin (GO:2000048)

Organism: Rattus norvegicus
Source: miEAA, GO Annotations indirect mature

microRNAs (6):
rno-miR-29b-3p, rno-miR-29a-3p, rno-miR-34a-3p, rno-miR-203a-3p, rno-miR-34a-5p, rno-miR-150-5p
